Organism: Danio rerio
Source: Alliance of Genome Resources disease annotations
Evidence codes: IEA electronic annotation

Associated genes (1):
- ufm1 (ubiquitin-fold modifier 1): implicated via orthology, IEA based on UFM1 (Hsa)

Disease: hypomyelinating leukodystrophy 14
A hypomyelinating leukodystrophy that is characterized by hypotonia, almost complete lack of motor or cognitive skills, and absent language development and that has material basis in homozygous mutation in the UFM1 gene on chromosome 13q13.
Identifier: DOID:0080296
Synonyms: HLD14; UFM1-RELATED CONDITION
Parent terms: is a autosomal recessive disease; is a hypomyelinating leukodystrophy
